Gene set: IPC298
Species: Homo sapiens
Database: Harmonizome dataset CCLE Cell Line Gene CNV Profiles
Set type: cell line
Association: gene-cell line associations by copy number variation of gene across cell lines
Measurement: copy number variation by microarray

High copy number (569):
ZNF890P, MAN1A2, CADPS, TMEM181, TENT5C, SLC16A1, KIR2DS4, ZNF285, PDPR, PTBP2, DPYD-AS1, TECTB, ADAM30, MIR5698, PALMD, KIR3DL2, GUCY2GP, LRRIQ3, ING5, HAO2, HSD3B2, HSD3B1, H2BP1, FCGR1BP, LINC00622,
ZNF697, REG4, NBPF7P, HMGCS2, SNX7, NOTCH2, RUMY2, DRAM2, CEPT1, LRIF1, CD53, C1orf162, WDR77, LINC01160, CHI3L2, DENND2D, KCNA3, OVGP1, CIMAP3, PGBP, EMBP1, MIR137, MIR2682, MIR137HG, LOC729987,
HSD3BP4, RBM15, LOC440600, KCNC4, PROK1, LAMTOR5, SLC16A4, CYMP, KCNA2, KCNA10, CELP, RAP1A, DDX20, INKA2-AS1, INKA2, ATP5PB, ZNF221, PHGDH, CSF1, SLC6A17, TMEM108, MPV17L2, RAB3A, IFI30, PIK3R2,
PDE4C, MAST3, IQCN, LOC729966, MIR3188, JUND, NDUFB7, MIR639, DNAJB1, TECR, CLEC17A, D2HGDH, DPYD, ZNF222, ZNF223, ZNF155, ZNF284, FRRS1, ZNF45, LOC100505715, ZNF404, UBL4B, STRIP1, ALX3, AHCYL1,
EPS8L3, GSTM3, CYP4F3, ZNF225, LOC100379224, ZNF224, ZNF883, IL12RB1, SAMD1, PRKACA, LOC113230, CD101, TRIM45, TTF2, MIR942, GIPC1, PTGER1, VTCN1, LSM4, NHLH2, CASQ2, VANGL1, MIR3189, MAPK10, OR7C1,
ZNF333, RLN3, LRRC25, SSBP4, ISYNA1, KLHL26, TMEM59L, REX1BD, CRLF1, ZNF230, GDF15, OR7A17, ZNF576, CADM4, ZNF575, ETHE1, ZNF428, SRRM5, IRGC, ZNF283, PLAUR, PINLYP, IRGQ, XRCC1, COMP,
CRTC1, GSTM5, CYP4F8, RASAL3, PSG9, ASF1B, GLOD4, ADGRL1, LOC100507373, CD58, PALM3, IL27RA, CD2, MIR320B1, PKN1, NGF, PHLDB3, LYPD3, SLC22A15, ATP1A1, ATP1A1-AS1, OR7A10, OR7A5, ADGRE2, FKBP8,
AKR7A2P1, SLC5A5, RPL18A, SNORA68, KCNN1, ARRDC2, USP20, CHIA, UBA52, ZNF564, MAP1S, FCHO1, GAL3ST2, TEX101, NWD1, TMEM38A, KCNN4, SMG9, LYPD5, CHIAP2, HAUS8, PSG2, CYP4F22, PGLYRP2, WIZ,
MIR1470, AKAP8L, AKAP8, GTPBP3, ANO8, UNC13A, NIBAN3, PGLS, SLC27A1, COLGALT1, PRG1, CD177, BST2, TMEM221, MVB12A, NXNL1, PLVAP, EPHX3, BRD4, KCND3, MYO9B, MAB21L3, DDA1, MRPL34, ANKLE1,
ABHD8, IGSF3, PTGFRN, ADGRE5, DCAF15, RFX1, PGPEP1, KXD1, CCDC124, ELL, JAK3, INSL3, B3GNT3, UPF1, SMIM7, CERS1, GDF1, F2RL3, SIN3B, PSG11, KCTD6, ACOX2, PODNL1, NR2F6, OCEL1,
USE1, USHBP1, BABAM1, CHERP, C19orf44, CALR3, NBPF6, ZNF791, WNT2B, MIR4256, FAM32A, CIB3, ST7L, LOC284344, NOTCH3, PSG4, CAPZA1, MOV10, TAFA3, PPM1J, RHOC, DDX49, HOMER3, COPE, CC2D1A,
FAM107A, WDR3, OR7C2, SLC1A6, TEKTL1, NBPF4, HSH2D, DNASE2, EEIG2, FAM3D, HENMT1, KLF2, SNORD41, FBXW9, ADORA3, WDR83OS, MAN2B1, WDR83, DHPS, TNPO2, GET3, TRIR, AP1M1, MIR24-2, MIR27A,
MIR23AHG, MIR23A, MIR181D, MIR181C, BRME1, NANOS3, C19orf53, ADGRE3, SUGP2, LINC03103, YJU2B, MRI1, TBX15, OR10H1, OR10H5, UCA1, STX10, IER2, LYL1, NACC1, TRMT1, WARS2, RAB8A, GDAP2, CASP14,
SPAG17, SLC35E1, RAD23A, GADD45GIP1, KLF1, SYCE2, FARSA, GCDH, CALR, RTBDN, MAST1, PRPF38B, FNDC7, BEST2, HOOK2, ZSWIM4, DDX39A, SLC25A42, ARMC6, PSG5, VAV3-AS1, CYP4F24P, EPS15L1, DAND5, JUNB,
RNASEH2A, PRDX2, HACL2, SYDE1, OR1I1, LINC00661, ZNF682, NLRP7, NCR1, CYP4F11, OR10H4, CYP4F2, FCAR, TPM4, APLP1, NPHS1, KIRREL2, NFKBID, ARHGAP33, ZNF737, ZNF90, OR10H3, LRIG2, LPAR2, ATP13A1,
GMIP, CFAP20DC, LINC00905, LOC400684, ZNF728, ZNF507, AKNAD1, KIR3DL1, CACNA1A, GSTM4, SPATA42, GPSM2, PRODH2, STXBP3, NLRP2, WDR47, TAF13, TMEM161A, TMEM167B, PBX4, CILP2, NDUFA13, YJEFN3, TSSK6, LINC00663,
PRMT6, OR10H2, GNAI3, AMIGO1, ATXN7L2, SYPL2, CYB561D1, GPR61, PSMA5, NFIX, LOC643441, ZNF101, ZNF628, NAT14, UBE2S, ISOC2, SHISA7, MIR197, GNAT2, BORCS8, BORCS8-MEF2B, MEF2B, GP6, ZNF486, MAU2,
MYBPHL, SORT1, SARS1, PSRC1, CELSR2, HAPLN4, SUGP1, TM6SF2, TMEM86B, PPP6R1, CPAMD8, CFAP276, SCARNA2, MIR1270, TMEM150B, HSPBP1, SSC5D, RPL28, BRSK1, COX6B2, GARIN5B, TMEM190, IL11, TMEM238, KMT5C,
DPY19L3, ZNF714, ZNF536, POP4, AMPD2, ELAPOR1, CYP4F12, CLCC1, ZNF626, ZNF253, ZNF506, ZNF93, ZNF826P, ZNF85, ZNF430, NCAN, NR2C2AP, RFXANK, ZNF98, CTTNBP2NL, ZNF729, GOLGA2P9, ZNF99, NAALADL2, GATAD2A,
EPS8L1, RDH13, ZNF724, ZNF431, TNNT1, PTPRH, DNAAF3, TNNI3, SYT5, CEP170, TSHB, TSPAN2, MAGI3, ZNF91, ZNF492, VSTM2B, NTNG1, ZNF14, ZNF726, ZNF429, LINC00664, ZNF493, ZNF738, ZNF708, ZNF676,
ZNF100, LOC641367, ZNF43, ZNF460, PEG3, PEG3-AS1, MIMT1, ZNF208, MED26, OR4M2, ZNF681, ZNF675, ZNF835, SMIM17, PPP1R12C, VAV3, PHTF1, SYT6, ZIM2, AURKC, ZNF805, SIKE1, RPSA2, LINC00907, ZIM3,
DUXA, SYCP1, MIR4273, ZNF264, TRIM33, HAVCR1P1, LINC00698, LINC00960, FRG2C, ZNF254, NRAS, CSDE1, RGPD4, USP29, AMPD1, DCLRE1B, OLFML3, HIPK1, AP4B1, BCL2L15, AP4B1-AS1, PTPN22, RSBN1, BCAS2, MIR1324,
LINC00339, DNAJA1P5, PIK3R3, MAGI1-AS1, FAM86DP, OLFM3, DENND2C, CELA3A, DPH5, S1PR1, ZNF257, KIR2DL4, CDC42, ZNF71, KBTBD8, EBLN2, SNTN, THOC7, C3orf49

Low copy number (268):
CYSTM1, ARVCF, SRP68, FNDC3B, PFDN1, GPR160, SEC62, SAMD7, LRRC34, LOC100128164, ACTRT3, MYNN, CLDN11, PAAF1, PRKCI, LPAR1, PHC3, LRRC31, TERC, MIR569, SLC2A2, EIF5A2, DIPK2A, SKIL, DISP1,
LRRIQ4, RPL22L1, SLC7A14, GHSR, SLC9A9-AS1, RAP2B, SLC33A1, SSR3, CCNL1, TIPARP-AS1, TIPARP, PA2G4P4, LINC00881, PTX3, LOC100507389, PAQR9, TRPC1, LOC100289361, CHST2, SVEP1, TMEM212, MLF1, ECT2, NCEH1, TNFSF10,
KRTAP2-2, GAREM1, PLXNC1, AGTR1, GYG1, HLTF, HPS3, HLTF-AS1, CP, PLSCR2, PLSCR4, P2RY1, LOC100507537, LINC02877, PLCH1, ARHGEF26-AS1, ARHGEF26, DHX36, GPR149, KCNAB1-AS2, SLC66A1LP, SIAH2, ERICH6, LINC00880, WWTR1-AS1,
SERP1, EIF2A, TSC22D2, TM4SF4, TM4SF1, TM4SF18, LEKR1, PFN2, LOC646903, PLS1, MIR548AQ, KRTAP2-3, ANKUB1, COMMD2, ATP1A4, ARL14, C3orf80, SCARNA7, IFT80, MIR15B, MIR16-2, TRIM59, SMC4, IL12A, MIR3919,
B3GALNT1, LXN, GFM1, OTOL1, GPR171, AADACP1, CPA3, PLOD2, HLA-DRB6, GMPS, MISO1, SHOX2, KCNAB1-AS1, CLRN1, IGSF10, PLSCR5, KRTAP2-1, ZIC4, ZIC1, U2SURP, KRTAP2-4, WWTR1, CLRN1-AS1, AADACL2, RNF13,
KPNA4, MFSD1, SPTSSB, NMD3, SUCNR1, SLITRK3, GPR87, PLD1, MME, LINC00886, MIR551B, MIR5186, VEPH1, RARRES1, TNIK, P2RY13, CPB1, PLSCR1, P2RY14, SPATA16, SI, P2RY12, MBNL1-AS1, GOLIM4, PCOLCE2,
BCHE, PDCD10, LRRC77P, SERPINI2, ZBBX, SERPINI1, WDR49, MED12L, WASHC3, RSRC1, LOC340357, NUP37, TMEM14EP, AADAC, THSD7B, SCHIP1, IQCJ, LINC01192, PARPBP, KCNAB1, SDHAP2, LCE1E, LCE1D, SLC9A9, KLF7,
SPATA31C1, OR4A47, MBNL1, OR4C3, PARP4, EGFEM1P, FNBP4, AGBL2, OR4X1, OR4X2, OR4S1, OR4B1, IQCJ-SCHIP1, PTPMT1, NDUFS3, FAM180B, C1QTNF4, KBTBD4, MTCH2, TRIM49B, TRIM51G, LINC00673, SCGB1D1, SCGB1D2, SCGB2A1,
FTH1, MIR611, FEN1, TMEM258, OR4C45, NUP160, FOLH1, BEST1, MIR1908, FADS2, RAB3IL1, FADS1, SCGB1D4, SELENOT, MYRF-AS1, MYRF, FFAR3, ARL17A, NSFP1, PPM1L, OR4C13, OR4C12, TRIM64C, FADS3, DAGLA,
MDGA2, TKFC, TMEM138, CYB561A3, TMEM216, GYG2, LOC646813, VWCE, DDB1, TRIM16, CPSF7, LRRC10B, MIR4488, SYT7, CELF1, CNOT4, RPLP0P2, INCENP, MS4A13, SAXO4, ACP2, DDB2, NR1H3, PACSIN3, ARFGAP2,
PRPF19, ZP1, PTGDR2, CCDC86, MS4A10, SLC15A3, TMEM132A, MS4A15, TMEM109, MS4A8, RAPSN, PSMC3, MYBPC3, MADD, MS4A6E, CD5, MS4A7, MS4A5
